FOXM1 (forkhead box M1) (part 4 of 4)
Homo sapiens, TFLink, small- and large-scale evidence

Targets, continued:
KLK10, LOC645967, SNAP23, TECPR2, GIPR, DYNLT2, RLIG1, TMA7, ENPP2, FAM162A, GALT, FBXO3, ZDHHC21, C12orf76, DNAJC28, NOP10, PRND, HTR5A, FREM2, SLC6A4, SCAMP4, GRTP1, CATSPERD, PLXNB1, MMD,
LGI4, FBXL8, NDUFAF7, CLK1, PTPN22, DNAJB4, BRD10, ARHGAP45, NOXA1, INTS8, H2AC12, NEK1, ANAPC5, KITLG, KIF13A, TDP1, RELCH, MS4A8, ADGRE5, SLC23A2, SLC26A11, ARL14, ELN, ACTN1, NDUFB3,
CASZ1, FICD, ZNF367, RMND5B, POLD2, TLCD5, ABHD8, SLC71A1, AKR1C2, COXFA4L2, MZT2B, MAN1A1, POGLUT1, GNPDA2, ANAPC1, IQCB1, ADAM2, SENP3-EIF4A1, CYB5R5, C2CD2L, CA14, LILRB1, CCDC148, CXCL3, GNA13,
TENM4, OSBPL8, TMEM184C, FGF9, SNX25, BBS7, STX12, SNX8, MSL1, RABL3, MCM3, RBM47, RNF38, ZNF423, POLN, ENTPD5, GABPA, GFI1B, POLR2H, FILIP1, ARID1B, ARAP1, CD83, TOMM20L, CD226,
EEF1D, FIGN, RAD51, SPX, SOX13, ZNF736, ZNF195, RNF130, TRIM9, LRRC17, ACSL3, VPS37D, ORMDL2, HES4, ADORA2A, WARS2, ARHGAP1, PPOX, AP3S2, BTN2A1, ZNF250, ACOX3, C5AR1, PRELID2, CCDC85A,
KAT8, CTU2, NAA38, DCUN1D2, MCM2, TRIM36, NEK10, LAMP2, ZNF708, LAGE3, NR2E3, STIM2, ASNS, ANTXR1, SKIC2, IPPK, ACSS1, KIR3DX1, TPRA1, MRE11, BEST3, ETV2, FBL, BTBD9, STX16-NPEPL1,
NUDT13, MRPL2, DUS4L, ZC3H4, ITPKB, HADH, ZNF790, ZNF691, ARPC1A, PHF20, AMBRA1, LYSET, CDCA7, ING4, SNTB1, TXNL4B, ZMYM6, ZNF101, OGG1, CPSF7, EMSY, GNA14, CRISP1, C1orf216, SPIDR,
ACTR6, EPRS1, PSIP1, C1QL4, ZNF652, SP8, EIF4E, CHD5, SLC25A42, MIR9-1HG, RARB, CREM, DPAGT1, WDR36, PCBD1, CHEK2, TYW3, MANSC1, HEXA, SELENOF, RAB28, CLTCL1, CARINH, KLRC4-KLRK1, ZSWIM9,
TMEM272, PADI3, ZFP69, WBP11, PHF20L1, HDAC2, SH3TC1, NUCB1, TRABD2B, SLC39A11, MAP9, OAZ1, FOXK2, SLC12A4, RNASE6, C3orf80, GUF1, KPTN, MIF4GD, QRICH1, PIAS4, DDX50, TDRKH, IKBIP, PBX2,
FBXO10, CD70, SMKR1, TMEM25, SPAG1, APOO, ARMC12, XK, RGR, DCAF5, SLC12A9, PIK3R2, ARMH3, GOLM2, CCDC88A, ATP8A1, WDR31, TACSTD2, TRAJ50, BECN1, ADAMTS9, MYL11, ZNF678, TMUB1, MELK,
TNNT2, WDR43, DMXL1, ANKRD44, CP, SRRM3, SOCS1, SBNO2, EVPLL, MINDY4B, AFMID, OAT, ADARB1, SUPT3H, EML6, MAGEA12, GDPD5, DEPTOR, CHKB, ECI1, MYO5C, GTF2IRD1, USP34, ZNF675, DHX8,
TNFRSF11B, MAPKAPK3, LRRC71, RAB5IF, SBF2, POMK, MARS2, C19orf12, ZBBX, ADO, SPPL3, L1CAM, TMEM169, SAXO2, PGAM1, BUD13, CFAP107, TENT2, LYPLAL1, ABCD3, TRAF7, ANO6, ZNF337, YBX3, PRR15L,
EEF1AKMT4, ALOX12, RHBDD1, EPN1, CWC15, MCRIP1, ZNF501, RPL36, UBE2D2, ZSCAN5A, EVA1C, VSIG10, ATP11A, DYNC1I2, ABCB9, G0S2, NGLY1, ANP32B, STARD7, RPS12, DHFR, DDX55, VDAC3, CALCOCO1, OTULIN,
IL18R1, MRPS15, SPSB2, INO80B-WBP1, TBL2, POM121L2, ITPKC, TIGD6, ATPAF1, MMP25, RCL1, TSC22D4, POLK, MC5R, CALHM2, PHF1, ETS1, LOXL2, C21orf58, CEMIP2, ZBTB21, GYPB, DNMT1, POLE3, DGCR2,
PCDHB10, SH3RF1, C22orf46P, MPEG1, SLC9B1, MYH14, BMP2K, GOLGA4, FEV, CEP131, KCNH3, PEPD, CYB5A, ARL4A, PROM2, C5orf34, TMEM209, CEP55, KAZALD1, CTTN, BCAM, COL17A1, KDM4C, AP3M1, MOSPD1,
RREB1, MRPL3, AUP1, FUBP3, ST6GALNAC3, KLHDC2, HPS5, CENPS, SCARB2, PUS7L, SPECC1L, ACE, ZSWIM3, CLDN12, ENOX2, NEURL1, CSTF3, ZNF490, SLC2A10, HBA1, RYR2, TRIP6, THAP5, DPH6, HMGN5,
C19orf81, DNAJC17, SDK1, EIF3E, AKAP11, WDR59, PCDH1, ASIC4, ZNF225, SWI5, TRAJ45, MED1, TFF1, IPO13, CLIP1, ZNF792, TRIM4, FBXO36, FARSB, ITGB6, LARGE2, APOBEC3H, ACTBL2, LZTFL1, CAND1,
PRICKLE2, ASB2, KPNA7, SQOR, NBPF3, CHMP4A, YPEL4, TSPYL5, PANO1, DEGS1, TRMO, JOSD1, ARMC6, TMEM95, ZNF695, HSH2D, UBE2K, BMI1, PPCDC, HUS1, TRAPPC6A, PRDM8, HTATSF1, CFAP97, DKC1,
CDK5, MRPL44, ZNF574, RAB10, PACSIN1, EPN2, C9, RECQL, VPS35, EPS8L2, SFXN5, FBXO27, RPRM, PLD1, G3BP1, ABHD17C, DLST, MAP2K7, SNIP1, CDKL4, MUL1, MAGT1, DCTN2, MME, TIPRL,
BLOC1S2, TBCC, PCBP2, ZNF76, BMF, DAZL, HHAT, MT-ND6, PPP1CC, DDAH1, CLEC2D, SARNP, RAD9A, DTD1, CCDC66, CTF1, WIPF2, CGRRF1, PGBD4, SLC10A3, RELL1, SLC35F3, CAMK2N2, UFC1, GRB14,
ZNF793, PIEZO1, KLF5, FOLR3, HID1, ATP5F1B, WWTR1, USP36, CPNE2, CLDN16, ECE2, DNAJC24, TMEM237, ACER3, SLC66A1LP, TBXAS1, FADS1, ACOXL, WDR47, PARP4, CNNM3, RBM18, ARID2, ABCC2, MAP4K5,
NME9, TTC17, GSPT1, COQ9, MICAL1, WASHC5, POFUT2, CLDND1, AASDH, GTSF1L, ATG14, ZNF251, MSH3, CCDC63, IFT172, PAFAH1B2, MNS1, DNAJB11, RUFY3, MSL3, PLEKHM1, ADAT3, GNAI3, GPATCH2, MMS22L,
SLC25A28, STMP1, TESC, CCSER2, GCLM, TRIM11, PYGM, DESI2, TRIP12, DCDC2B, SLIRP-OT1, DHRSX, PALD1, ODR4, AMIGO2, ERI2, TEKT1, DYRK4, RNPC3, PSME2, C1orf54, AHCTF1, HPS4, STK36, MRPL35,
ORC4, FHL2, RHOBTB3, LRRC8C, TIMP1, IRF5, SWSAP1, HBP1, AVPR2, QSER1, SON, MARCHF2, ATP23, GFOD2, MEX3D, HERC6, ZNF138, PINX1, TRAJ35, STAT6, METTL25, APMAP, BTBD10, LRRC32, SP7,
ADAM32, TSC22D3, SUN2, SEMA4B, SOS2, RAPGEF4, USP7, MCUR1, TMEM71, HP1BP3, RAB7A, SUN1, TIGD2, DYNLRB1, LRRC3C, PLD2, PTPMT1, TATDN2, PON3, ARHGAP6, PGAM2, CTCF, EXOC5, PTBP1, ZBTB11,
CLK2, ATP13A4, NUPR1, UQCRC1, CS, VWA7, C1orf74, PARVB, ETV5, SLC2A11, PTRH1, MAFK, MYO1E, BCL2L13, MAIP1, PSME3IP1, ESRRB, CSMD3, CCDC14, ATP2C1, IAH1, FAM171B, BTBD8, DSE, TMEM9,
HIP1R, CSE1L, TSSK3, POLR2C, MRGBP, CENPE, ZKSCAN2, SMIM31, SFPQ, RPS20, ZNF594, DRG1, TTC38, CIAO1, MLH3, ZNF121, CDC23, RHEB, CCDC181, DMAC2, BPHL, SH2D7, SYT3, ILRUN, TIGIT,
DNAJC30, CRYAB, METAP2, RIMS1, GEMIN7, WDR18, OLA1, MX2, ACTMAP, BST2, KRTAP2-3, TMEM131L, TMEM45A, BTRC, SLIRP, RPL36A-HNRNPH2, SKAP1, NUP155, AKAP13, WASHC3, H2AX, TMEM179B, MYCBP2, ASTL, PABIR1,
BEGAIN, DCAF7, ATG3, CTBS, FNDC11, HNRNPA1, GGA2, PMPCB, AHSA1, SNRNP35, SUGCT, TBCB, PEMT, TIGD4, NMT1, YTHDF2, P4HA2, RNF223, C19orf53, CNNM4, C1orf52, ATP6V0B, RNF125, CPM, MYO1G,
RSPH3, GLRX3, DEFB134, NHLRC1, CA8, FNDC4, FCRL2, CDC7, ASXL1, RRAS2, PCDHGA12, LRRC57, PGA3, MMP14, TGIF2, ARSK, RAP1B, TMEM268, SHFL, UPF3A, GOSR1, PTPN6, TAS1R1, GLRA1, TTYH3,
ELP2, MRM1, HMGA2, NEBL, P4HTM, TPBG, PBLD, GUCD1, BTBD3, MTREX, ZNF565, CCDC191, LYSMD2, TAF7, HPN, CDH3, MIS18A, LIG3, NFKBIL1, WDR49, S100B, AGPAT1, ARHGAP30, IMP3, TWIST1,
VPS13A, KLRD1, CHMP2A, HAPLN1, JPH2, WAPL, RC3H2, ZMYM5, PCDHGC3, HMCN1, SIPA1L1, SHC3, SETD6, DLG5, HERC1, NSL1, PDCD6, SHMT1, KLHL23, CACYBP, SRP19, KPNA5, PHF5A, CAPN5, RBBP6,
CD6, TCAP, PTPN2, EID1, CFAP184, COCH, ALG13, PPP6R1, ACTA2, ATP8B3, ZNF174, LIAS, CD163L1, OSBP2, WDR4, ZNF732, LRP10, DLD, ZNF689, CKAP2L, MAPK8IP3, NKG7, RNF135, CFAP58, PRELP,
SHMT2, CYB5D1, SKIC3, RBCK1, SMARCD3, YKT6, SLC35F2, GCLC, NCK1, GNB2, FBXL3, PCNA, RPL41, TBC1D22B, M6PR, PLIN2, ZNF235, MAP2, ANLN, MIS18BP1, COMMD7, WDR70, C8G, TRIM3, ZNF263,
SAPCD1, HNRNPH1, SLC9A6, RBM8A, PRKAR1A, LARS2, GSR, ACAA1, CLK4, TKTL2, TOPBP1, BCL9L, PJVK, COG8, AUTS2, SOX7, OAS1, MFF, ZNF34, RPL18A, SPAG16, IFNG, AKIRIN2, DLGAP5, STX6,
DUSP15, TEX30, PLS1, SOX6, USP46, BICD1, ZNF514, CHI3L2, VSIG1, CDC42EP1, PDS5A, MPV17L2, UBQLN1, ANXA9, TCP1, TAF4B, RGPD8, ARHGAP12, AIFM2, ZNF182, IL5RA, TCF7, TTC8, TAMM41, PRPF8,
KCTD16, F2, MLLT1, FAM234B, TOMM20, PPP1R3E, PSMC5, EXOC7, ENTPD6, GNAS, CDC42SE1, RGS2, MPLKIP, NKX3-1, VCAM1, SPC25, GH1, ATP5MF-PTCD1, PDS5B, FOXL1, TCHHL1, ZMYND12, PSMB3, CPLANE2, EXOSC3,
ZFP64, PNPLA6, PAF1, PPP6C, VASP, KIF16B, WNT10B, SLC5A6, HAAO, LPCAT4, LDLR, ALPL, SAYSD1, ACP5, GAS7, FZD2, LDAF1, ZNF572, AP5S1, STRAP, CRLS1, NAA25, GCHFR, ESCO2, FBXL12,
HCAR1, NHLRC3, GVQW3, HYKK, PRPH, EMILIN2, RILPL2, RIPK1, FAM193A, KLHL11, FAM204A, NDUFS4, KCTD20, LAMTOR1, NDUFA13, SLC35A2, ZNF654, RLIM, CSK, RPL35A, COA7, KAT6B, IDH3B, PPP1R13B, TMEM37,
SRRM2, VPS4A, UPP2, POLR3C, KMT5C, DSCC1, TRGJP, C1orf162, CCT6A, PRPF6, OPA1, SCFD1, KDM4A, UCP2, PRDM2, PSKH2, ANKHD1-EIF4EBP3, PIK3CD, ACAT2, KIAA2013, SDSL, BOP1, BBS5, UBR2, XPNPEP1,
STAT2, FLVCR2, HDAC7, LRRC61, ATXN7L1, KCNH5, SAMM50, MRPL15, HGS, ZNF688, MTMR8, RTL9, RAB26, NAPSA, ENG, PABPC4L, FECH, THAP7, C2CD3, MARCHF9, RNF103, UCKL1, LLPH, UGP2, CD81,
ALG1, NR2C1, ANTKMT, ZNF384, FNIP2, PDK4, CEMIP, SYT17, ADH5, CSRNP3, H1-1, C8orf88, ZNF219, TOM1L1, SEC24A, AMOTL2, KANSL1, GTF2I, HSPA6, PAK2, AK7, CUL3, NDUFV2, SYN1, AP3M2,
SENP6, IL5, MTURN, C5orf22, GMPS, CRIM1, AVL9, SHLD3, IGFL4, MKRN2OS, YTHDC2, TAF12, APEX2, CPSF1, GTF3C2, USP31, ARRDC3, DHFR2, PEX6, GPHN, UNC5CL, PAX5, PMPCA, DGKQ, GPR157,
ZFYVE1, KTN1, AKIP1, PRKRIP1, TBC1D14, ILF3, ATAD1, PLGRKT, SSBP3, FBXW2, ARHGEF9, FBXO15, SEC63, UBE2W, TXNDC15, SPTSSB, STS, TSSK6, NUB1, FZD6, GCN1, ZNF75A, ECI2, TTLL11, ABLIM3,
ABHD17B, MLXIPL, MARCHF5, ANAPC10, TAOK1, RINL, SLC25A35, LIN37, SLC22A5, TSPAN6, TTC33, KRTAP2-4, BMP1, ERVW-1, UFSP2, CPA3, CAMTA1, SCP2, DGKD, SLC38A6, RAD50, ODAD3, HACD1, GALNT12, FAAP20,
ZNF606, PERP, STK3, DYNC1H1, TMC6, PNO1, SVOPL, ZNF875, PAQR7, WDFY1, RPGRIP1L, SLC10A2, SELENOW, TMEM80, C1GALT1C1L, SNRPD2, VGLL4, TMEM125, AP5B1, P4HA3, CFAP70, TMEM177, TPMT, NOL6, DIP2C,
TTK, GTPBP6, ZNF212, GLIPR1L2, MEPCE, HELQ, FLAD1, BIVM-ERCC5, STOML1, C19orf44, TRAV36DV7, IKZF2, ACTR2, CYP19A1, DCAF1, RCCD1, DHDDS, VAC14, DYNC2I1, MGAT2, LMTK3, DDB2, ZNF671, ABHD14B, SOCS7,
SRGAP2, BLOC1S1, SIVA1, GHRL, NOP16, SLC9A7, RRP15, NEURL1B, APOLD1, MED12L, ZMYND10, B4GALT6, SEC14L2, PCIF1, WAC, LZTS2, ZNF385A, RPL36AL, TOR1A, FCGRT, EXOSC7, BRD3OS, P3H2, CHD8, SLC36A4,
DRG2, MIEN1, MFSD11, TCF4, BHLHE40, MYO1H, CD63, UBE2F, NKD2, RBM33, SPON2, TPR, RPP14, SLC43A1, SEMA4F, RBM42, PRMT3, LETM2, PER2, DPF3, TSLIG2, BARHL1, ATRIP, PREB, CNGA1,
SEMA4C, CREB3L2, QRSL1, LRRC24, VPS26C, ARL10, NDUFS1, FAIM, APBB1IP, NOL12, ARL2BP, KCTD6, ST6GAL2, CLCN5, PRSS51, SYT12, ABCC5, PHLDB2, ZNF362, APPBP2, TSPAN13, GNG8, IL10RB, HIVEP2, MTERF1,
ADGRG3, APP, RPRD1A, ZNF197, ZNF2, ANKRD34B, PTCH1, GPRC5C, RPAIN, CNTN2, CASP7, SPRYD4, IFITM3, ARL14EP, DNAJB2, EIF5A, KRT5, TMEM38A, USF3, CDC42EP3, ADNP2, TOR1B, EFNA3, BROX, CCNDBP1,
MBD4, CSKMT, CARS1, XPNPEP3, VCP, CPXM1, TRPV2, NIPA1, LRRTM2, MED6, PACSIN3, SEPTIN2, RTL10, TRABD2A, SPATS2, BEND6, OSBPL6, PDGFRB, COA4, NELFE, ERC1, CREG2, IQCN, ZNF669, ZC3H7B,
ABCA5, TMEM167B, LSM8, BACE2, SLC2A2, ZNF585B, DNAAF1, SLC35A1, APOBEC3B, MAP1A, TLX3, SPAG5, SLBP, SMARCAD1, LMF2, GPAT3, SELENOP, RAB27A, PLEKHA3, TULP2, FRS2, SYS1, TZMP1, SLC4A2, PMF1,
CD101, REV3L, FGGY, DGKZ, IFI30, GPSM3, ALG2, ANKIB1, EXOSC6, DMXL2, ZNF761, ANKEF1, ARG2, SLC35D4, RAPH1, RXFP3, RNASET2, CHRNB2, WDR1, ADGRF4, ZMAT3, CALM3, CHPF2, ERMN, LTBP1,
GALNT5, TTI2, USP8, MSANTD4, RIDA, TAL1, SNX27, YBX2, ABCG2, MRPS35, CETN2, GPR6, RHOT2, MID1, CDR2, ZNF503, NRXN3, ITGB3, ACVR2A, SLC30A1, EBI3, COX5A, TOGARAM2, GRAMD1B, ATP1B3,
LHFPL4, ARMC3, WFDC2, TMEM121, SP100, ISYNA1, GPSM2, FDX1, FOXC1, NACC2, LIX1, CYB5R4, AK1, GAA, MRPS6, FMR1, PAFAH2, ANKRD12, RHEX, PCCA, ELAVL2, SLFN11, CLPB, FKBP4, TLE4,
RUBCNL, ZNF616, HLA-F, HNRNPM, IL23R, TMEM70, NCBP2L, PAEP, SLC35A4, DAPK2, VILL, ENOPH1, UMODL1, RPS2, IRF2BP2, DKKL1, SDHA, ADIRF, BANF1, CEP350, RNF157, CBX3, DCT, TIMM50, PPP1R3F,
GCNT2, HACD3, IKBKB, DCLRE1A, CREB3L1, S100A3, HAP1, DIXDC1, RSPH9, SYNPR, LRRFIP1, MTARC2, BCDIN3D, CCL3L1, SMIM7, H2BC5, THOP1, CHADL, MTA1, TUT1, ZNF625-ZNF20, LIN7C, WDR54, TAF6L, ARMH1,
SMIM10, ATG2A, TCF3, SLC2A4RG, KDM3B, MEGF6, LHX1, XPO6, DOK4, PLA2G2C, AREG, HIP1, ZNF383, TIAM1, GID8, INKA2, TRAF5, CASTOR1, ILF2, NOS1, YTHDC1, PRXL2C, ARID5A, RAD54L, SLC29A2,
SCAF1, CLSTN2, ALDH16A1, SEPTIN10, IRS2, CPS1, PPP5D1P, NOPCHAP1, PRKAA1, MTCL2, PSMC3, USP32, FANCC, UBA2, FAXC, RBL2, PRPF40B, C1orf116, UAP1L1, SLC25A19, EIF1AX, CADPS2, ABCA8, HYAL2, GRB2,
DIPK2A, DACH1, WASF1, NUDT19, ZNF30, MYOM2, ZNF674, RBIS, SLC49A4, C12orf43, MMP11, STAP1, GORAB, QSOX1, HPX, NEU3, CLDN7, OGFOD1, KLHL2, C14orf39, DENND2D, CYSRT1, MAFA, CLDN1, GFAP,
RPL39, PPP1R14B, BBS4, EXO5, IGFBP6, TP53I13, SLC35F5, CBX7, C17orf113, ANKRD36C, RAD21, PRPF18, ARHGEF39, MUC12, ITCH, TTBK2, EZR, CDC42, EFTUD2, CDCA4, CERCAM, SEZ6L2, RACK1, TAGLN2, NDUFAF5,
RPL11, SLC3A2, CD46, STAG2, LARP4, PFAS, MRPS34, C11orf71, SULT1A1, PTPN9, DERL3, TAF8, OVCA2, MIR1915HG, C4orf46, ANKFY1, CRHR1, AHCYL2, EFNA4, PPT1, NMD3, PLA2G2A, PLOD3, ABCC10, ST3GAL5,
LRP5L, PGBD2, SEPTIN11, PSMA4, DUT, BRCA1, TTC21B, ERMARD, RERG, ZCCHC14, ZNF649, SLC39A13, H2BC4, CRTC3, FN1, DCTN1, PI4K2A, KLHL5, PKD1, CGAS, NSUN4, DORIP1, NEK5, KL, ATXN7L3B,
LPIN3, MCU, CLIC1, CSF1, DRC10, CPSF4L, ARNT2, RHCE, KIZ, PIGT, PDZD9, FHL1, RAB33B, LRRC47, KANSL2, TTC14, TMEM181, NCBP1, PRP4K, FPGT, GPD1L, CHST15, RPUSD4, ING5, MYO5B,
LMOD1, LPCAT1, MRPL55, PCDHB2, ACTN4, XKRX, VPS39, C20orf203, MACF1, RPL7A, CDK7, SDK2, TTC7B, EED, TBC1D9, WLS, RAB3A, SMIM13, UBALD2, MYEOV, STAMBPL1, SEC62, WDR81, KLHDC8A, MTMR2,
OXCT1, EIF2S1, OSR2, ANGEL1, LRRC40, ERBB3, SCAMP5, RFXANK, SUGT1, DNASE1L2, PLA2G4C, ACTR3, HHIP, TSC1, STX3, FAH, KBTBD3, ATP8B4, HABP2, GHRHR, FAM89B, CHFR, DUSP28, KIAA0319, HSPE1-MOB4,
GTF2F2, HMG20B, CKAP2, MRPS31, CEP83, CMC1, FHIP1B, PRUNE1, AP1G2, PAQR8, KCNN2, CCDC43, NUMBL, MBP, STK24, OR2L13, NECTIN1, TANC1, SH3BP5, HNRNPU, SWT1, RTL5, NPM1, USF1, KIF6,
CAPN12, EFEMP2, SYNE2, UNC50, TMTC3, MIGA1, LIPT2, PAPOLG, VPS29, MYH10, NSD3, SNRK, MROH1, PGD, MISP3, IRF2, NMNAT1, PPP1R42, NR1H2, WDR97, ABLIM2, SUDS3, SCG2, FEM1B, B2M,
DENND4A, GGPS1, NSA2, IRGQ, PITPNM1, SYNGR2, TCL1A, HAT1, ZNF646, MITD1, PACRGL, ZNF282, NPM3, AGO2, MACIR, LRIG2, SMDT1, RMC1, KDM8, SLC4A8, PEX13, MICAL3, WASF2, GCC1, MIA3,
ZMYM1, PDHA1, MS4A3, SLC38A7, SMIM15, RPL35, SMIM5, POLE4, TBC1D20, FAM131A, PAN2, BRCA2, PTPN7, KLHL9, SPECC1, F11R, RAB6A, AP3D1, RMDN2, ASCC1, KIAA1549L, SCG5, ZNF777, SNX33, RPS29,
USP9X, ADAT1, WIF1, ZNF620, SLC4A3, TMEM165, NUCLEOLIN, MFAP1, AK3, GDPD1, BDH1, TBC1D4, ARL6IP1, CYB5R2, GYPC, LMNB2, PGBD3, USP40, RPL30, RAI1, GPR176, COX5B, MAGOHB, TRAV16, RRAS,
BBS9, EVI5, PGRMC1, GABPB1, CIMIP2C, ZNF655, RFFL, TRAPPC1, EID2, MB, LTBP4, RPS18, YPEL5, LDHB, ANAPC13, CADM1, PASD1, SEC16B, C19orf48P, LEMD2, COXFA4, DENR, PPP1R35, TSG101, PPP3R1,
TOMM34, RGS3, SHCBP1L, ZDHHC2, VARS2, FXYD2, PRSS23, FKSG59, UBE2M, LDHD, MAST1, JADE1, NRN1L, SLC66A1, DCTPP1, STRADB, MARCHF10, PLAUR, PABIR3, FEN1, BRI3BP, ZNF569, TMEM11, ARFGAP2, SDR42E1,
PARP12, PEX19, PLEKHB1, PTRH2, IL6R, LTV1, ARRB2, HDLBP, SACK1A, NFYA, PHPT1, WDR75, CEP152, LIPH, TOMM7, GRHPR, POLDIP3, MORN5, DNAJA3, SLC39A1, ZNF627, STEAP3, EVI5L, SPTSSA, CALCOCO2,
MDH2, CDC27, SPDEF, MSH4, DDR1, ZBTB43, CREB1, HAVCR2, SNX16, ATP6V1E1, TGIF2-RAB5IF, INF2, NIT1, SYNGR4, NEURL3, H4C1, ARHGEF19, TRIM2, CTBP1, CCNO, LINC02898, CTSZ, LIN52, CSRP2, EOLA1,
RNF175, CFAP298-TCP10L, LIPT1, CLTB, CABIN1, LTAP1, PRR3, NDOR1, NFATC4, SAE1, XDH, SAT2, ZBED6, CHRNA5, CLNK, ADGRG7, STX7, EHBP1, LRRIQ3, ZNF823, EPC1, RPS28, PTCD2, NOP58, LRRC34,
XRCC5, TRAV30, KCNJ11, CD320, TAF10, SYNJ2BP, NCAM1, FAAP24, CYTH2, RAB42, ZNF816, ADAM22, KCNC3, SLC7A4, MBD3, ARHGEF17, ANKRD22, ST8SIA6, NADK, NSMCE4A, PSMA2, RCC2, PUF60, TMEM67, KAT5,
STK26, EXOSC8, IREB2, EN1, CREB3, PPP1R8, PHKA1, RANBP9, TRIP10, ALK, SNAP29, DNAH14, OR4N5, NSUN7, FOXM1, SRP54, CERS4, RPS6KA5, MLKL, TAS2R14, TAF5, DGKG, WTAP, ANKRD13A, GLI4,
ZNF710, CILK1, RPS17, TMEM42, TNKS2, DUSP7, TM4SF18, CCDC9, GFY, NPR1, FUNDC2, PDE4D, CD37, CHAF1A, CLCN6, OTOF, TXNRD2, CABLES2, ZNF879, ATXN2, ANKRD13B, CLEC17A, UBE2Q1, TMEM39B, ADPRS,
TNFRSF8, ZNF613, GATA3, RASA1, PPP6R3, VRK1, C17orf58, NRCAM, CPNE1, ERCC2, ELOB, NUBP2, MRPS16, FAM182B, CERS2, CHL1, FMO4, SMIM1, IP6K1, FRAT2, EEF2, ATP8B2, S100A2, ZNG1E, SCN2A,
GFPT1, DNAAF6, SELENOT, MTR, AGO1, ORMDL1, KAT2B, CIDEC, DSTYK, DHX15, CFAP57, MYLIP, SP140L, TMEM117, TMEM33, AFF1, MRPS21, RSF1, ATOX1, CDC42EP4, LPP, GTPBP3, SLC25A23, RNPS1, ZNF354B,
SLC2A5, ZNF529, TMEM168, MTA3, CCDC107, LRRC74B, SGTA, UBXN6, RCOR2, MEST, MYL4, LSM11, ALKBH6, MSL2, RPL14, MTLN, NOL7, RFC3, RNF167, POMT1, MTNAP1, SNX30, GNB4, EIF2D, ZC2HC1A,
FLT3, NEURL4, HMGB2, TMEM120B, CCT3, DPY19L1, MBTPS1, MRPL33, B3GALNT2, ZNF428, TEDC2, PLA2G15, LYAR, MCTS1, TNFRSF1A, DELE1, WDFY4, DNASE1L3, UACA, CARNMT1, ASB9, GRHL3, RPL3L, UQCC5, PROSER1,
ADGRF1, CSNK1E, ZNF436, IL12RB1, ZNF414, POLR2M, SZT2, BIVM, WNT5A, CYSTM1, PRADC1, PRRG4, SNRNP48, SCAMP3, CTDSP1, PLSCR1, MAN2B2, PASK, ANKRD13D, PWWP2A, PDIA3, PLCL1, S100Z, DTNB, SCLY,
ABAT, P2RX6, TMF1, TNRC6A, AURKAIP1, YIPF4, OPTN, TRIM39, STK11, TMPRSS5, TSPAN17, ASPM, CRYGC, PQBP1, CCDC80, RPL7, ABHD6, HSF2BP, NAV2, CXCL2, EXT2, AOC2, TMEM229B, PDE2A, RFX5,
TARS1, TMEM87B, CCDC40, IDNK, RYK, LY86, AKIRIN1, LRRC1, PIM2, ICE2, GADD45B, TBC1D8B, COPZ1, CAPN2, DNAH2, PDE12, HBG2, RPL29, CPNE3, FRMD4A, NDUFA7, TDRD10, PPARA, CLYBL, LMAN2,
ATP6V1B2, KIF4A, MEF2D, RHBDD3, FAM50B, CD96, MRPS27, FGF11, NOA1, TRAM1, THPO, ALDH1A1, TNFRSF10C, TRIM35, SELPLG, RAB40C, SARAF, RHBDD2, PTGFRN, SLC12A8, NXT2, RXYLT1, PPDPF, ZNF227, TSTD1,
TRIM66, C6orf89, HNRNPD, KPNA6, JAKMIP1, CDH5, ACAT1, NR4A3, MIIP, FKBP5, CYB5R3, ABLIM1, MC3R, B3GNT2, UNC93B1, ABCA10, LAMC1, NFATC1, FMN1, NUDT16L1, TMA16, DTYMK, CITED1, OGFOD3, ATP6V0C,
MPC1, NASP, MFN2, CST6, TOR4A, PHYHIP, MYO3B, C1orf21, MAD1L1, LY6K, FYB2, RNASEK, CCDC15, BAZ2B, SLC13A3, MMP16, MOCOS, AOX1, TP53RK, SNU13, SHC4, MRNIP, TPRG1, STON1, ITGB1,
ZNF805, SLC9D1, SCO1, C1GALT1, PODXL, CCNI2, SPATA2, RANGRF, PCGF2, ATP2B4, CA2, COL8A1, MRFAP1, TNXB, PTPRF, KRT27, SRSF9, COA5, ATP5F1D, S100A11, HIF1A, SLC45A4, DDX19B, TASL, TAPBPL,
ZNF625, BRD3, HSD17B3, SMIM30, GLRX5, DMAC2L, POLI, GPS2, RHOA, DNMT3A, HSDL1, NUDT4B, PMAIP1, ZNF599, FLYWCH2, RRP12, FOSB, SAV1, PRMT7, CBLN2, G6PD, ZNF7, SAGE1, METTL13, NAA15,
FMN2, ZNF860, HIRIP3, AAMP, BUD23, DSN1, FXR1, RPL10, CLHC1, PGS1, GRK5, CREB3L4, PHACTR3, ZBTB41, XYLT1, SP3, CDC50A, ZNF484, SGIP1, KAT14, DNAJC16, SETDB1, PAPSS2, VIM, ETFA,
MED10, HABP4, FGFBP2, WDR62, EPB41L4B, PHC1, SOHLH2, CDH26, CROT, CCDC81, SDHB, NELFB, DRC9, ZNF765, KHDC4, CENPO, SIX1, IL19, CCNG1, MLST8, KIF26B, TIMM17B, FZD7, SAXO4, MIMS2,
GALC, DBNDD1, TMEM14A, SPDYA, MKNK2, FADS2, ORC6, TLK1, YEATS4, RNF144B, KCNN4, SERTAD2, TLR10, SF1, STIM1, SCN1A, RNF40, NFIB, STIL, CRISPLD2, PGAP6, PPP1R9A, ENO3, LPIN2, FRAS1,
CPAMD8, CFAP99, ZDHHC1, AGFG2, BTN3A2, CWC22, ARIH2, IL21R, SEC31B, CAPRIN1, ACAD10, C15orf40, NCOA7, CYREN, NAALADL2, FASTKD3, ECHDC1, LBR, BRINP2, ATP6V1D, ELAPOR2, G3BP2, RABEP1, OTUD3, WASHC2A,
PARK7, HIPK2, DAXX, RTTN, LAMP1, TMEM115, EIF2A, FLOT1, EHD3, AGA, SMIM29, CCDC140, FBXW8, MBNL1, ZNF540, CHMP3, PRPF39, TEX261, NADK2, ABCF2, SNRNP27, UQCC4, ASPG, CD9, UBE2L3,
GNAI2, EMC4, GSE1, IRF6, RAB1A, COMMD1, CEBPZOS, FBXL18, GXYLT2, TSPYL1, LRRC46, STIMATE-MUSTN1, NDST3, GDF15, HPF1, TBL1X, KRT80, PRDX5, ITGB8, ALYREF, GOLGA8A, RPL39L, CIAO2A, SKIC8, AGPS,
NUP93, CISH, DDX21, GATM, CAAP1, RFT1, HHATL, EYA2, GTF3C5, COG5, WDR55, ADORA1, ENKUR, STK32B, ARHGEF37, AHCYL1, PABPC1, NECTIN3, SEC24C, INTS7, RYBP, EXOSC9, IFT46, COMMD2, PNCK,
PRKDC, AKAP3, BAIAP2, DSCAML1, DHX37, SPATA17, GALNT18, ZNF333, NPEPL1, STRBP, TUBB4B, TNRC6C, DECR2, DPEP1, RAMP1, SOCS6, UBN1, MSMB, PIGA, NFS1, PDK1, RAB3IL1, PIK3R3, HEATR1, SLC66A2,
FAR1, MSX1, IMPA1, EXD2, LRP1B, CNBD2, REXO2, TCOF1, ZNF567, C5orf63, FOXO6, SLC60A1, LRRIQ1, H2BC3, CHMP2B, NQO2, PSTPIP1, SHISA5, RPS14, ZBTB6, UPF3B, TREX2, S100A5, DNAJB1, CD68,
HINT3, ARSD, MAGI2, ACTL6A, SLC2A4, LCMT1, TMEM68, EEF1A2, UGT1A6, ASL, UNC13B, GAB2, PFKFB3, MON1B, MTDH, VKORC1, CRYGS, TRAJ34, MERTK, LTO1, C6orf136, FASTKD1, GDF5, RAB34, C4orf36,
ERP44, TACC1, XPA, GCFC2, CCNY, NTRK1, IER5L, LRRC4C, FOXO1, PSMC6, ZNF256, NPHP3, MZF1, UBE2L5, WDR45, RPL17, KLHDC1, SEPTIN8, TGM1, TUSC2, RASL11A, IL1RAP, KANSL1L, ZNF24, IL23A,
DENND6B, ZNF175, ZWINT, LTBP2, TRAF6, EFHD1, NFKBIB, GOLGA1, KALRN, PPM1F, PDCL, CCL15-CCL14, HEXIM2, NLRP12, MED9, LAMA5, NID2, AVEN, TROAP, TRIM32, SLC5A3, RMND1, CLDN4, C1orf53, OARD1,
PSMD13, FAM168B, ELOVL1, CHID1, ARPC3, TPP2, ZNF318, RANBP2, ZDHHC19, SLC16A13, REPS1, TAFAZZIN, DGKA, METTL4, C11orf91, UBR5, MRPS17, HNRNPUL1, CSAG1, CT62, C12orf60, WDR83OS, PNISR, ADGRL2, ZNF701,
MEIS2, THOC2, SH3BP5L, NOSIP, LEPROTL1, BBOF1, MT-CO2, SRI, ZNF668, SNRPF, EBPL, CRNKL1, ZNF17, DIPK1A, MFSD6, CDKN2B, HIVEP3, CLSTN3, PIAS2, USP21, CCDC125, MED31, PEX26, RPS24, TRAPPC10,
CAMKMT, EPS8L1, MED21, NFIC, ZNF713, PEBP4, ENTPD2, TMEFF2, BCLAF1, ELOVL5, IGSF11, PHKB, STYK1, FHIP2B, ITIH4, CEMP1, EIF3B, ANAPC11, GON7, CEACAM19, LEF1, SMIM14, MT-ND2, PPAN, RBM3,
TSN, BOLA1, HINT1, GPHRA, EAPP, THBS1, STAU1, EHHADH, ZNF304, SRCIN1, CCDC183, ARHGAP42, NPB, UAP1, TEX38, ROBO2, KLF7, TOP2B, MZB1, PDCD10, NDUFA9, H1-0, CUL7, POLM, ZYG11B,
IQGAP3, SACK1G, CCT4, BCAS2, MTBP, TNNT1, SLC25A21, KYAT1, TIRAP, TMEM106B, PTPN1, LURAP1, GAREM1, MTRF1L, ALKBH1, PECR, TM2D2, CHST12, SYK, TBC1D13, CIMIP6, APPL1, POLR2A, PRR4, UPK2,
RPL3, VAMP4, PWP1, CD80, MED28, TBCEL, SNRNP40, LAMTOR5, TRA2B, RAB11A, POLR3H, UBXN8, MLLT10, GPRC5A, TMED2, CDS2, GPR34, THSD4, FBXO5, GSC, ZNF433, VMP1, TFPI, CDC45, PPIP5K2,
AXIN1, VMA12, ELL3, EEF1E1-BLOC1S5, OLIG2, MMP8, PROM1, PTGES2, ADSL, PDXK, GAS1, L3MBTL2, TSR3, RAB5B, FAN1, RPS7, SCAPER, CUL1, PARD3, NDUFAF3, EIF6, TRMT44, FAM20B, CCDC170, GOLGA7B,
MTUS1, ARHGEF16, PC, TRIP4, CCDC110, NEDD4L, IL7, ARK2N, SERTAD4, SZRD1, FAM227A, NWD1, SH3BGRL, PPFIA1, ARL6IP4, ZNF581, CHST7, METTL5, FCER2, NDUFS6, BAK1, MOGS, EIF2AK2, IRF4, ARID4A,
CBR1, NUFIP1, BCAR1, GLI1, CYP2E1, ARL6IP5, MYCBP, THNSL1, NACA, CRTAM, STXBP4, CALHM5, SCRN2, TWF1, H2AC21, ELMO1, NEIL1, AIPL1, STYX, KLHL8, IQUB, CTH, FSD2, GPALPP1, GLA,
VPS9D1, RGS1, TMEM101, MOB3A, ELAVL1, VEPH1, IGHE, SESN2, MAP3K1, C11orf68, HMX1, KATNA1, DHCR7, SLC25A12, MT1F, PAQR4, ZNF221, MANF, CAVIN2, FOXP2, CCNB2, PLEKHG5, PGCKA1, MT-CO1, TFF3,
HSP90B1, DMWD, IFIT3, BTBD1, CAP1, LMBR1, UVRAG, DCTN6, PET117, ADRM1, ITGB3BP, C3, SPATA33, NR5A2, CCDC32, FAM177B, GNAQ, TTF1, PLAGL1, ZNF12, ZMPSTE24, RNF8, MRPL9, SRGAP1, MYO16,
RSRC2, SLC25A53, B9D2, MINDY1, MDC1, HACL2, KRTAP3-1, YTHDF1, PAG1, RABGAP1, CCDC18, ASB8, ARHGEF18, S100A6, BCL7C, PRMT2, PKDCC, CCDC102B, DRAP1, TSPAN19, AKAP10, KHDRBS1, RPS21, IFT81, DDX6,
OTUD5, F7, ZNF681, DAP, TRAK1, PHF11, PRSS54, BTC, ALG3, EFR3B, E2F7, ZBTB46, NFYB, PPME1, WDR44, IMPDH2, KBTBD4, TENT5C, EMILIN1, TSNAXIP1, ZNF296, LFNG, DGKE, RNF122, SMYD4,
NHP2, PLCB4, MATN1, TMEM105, NT5C, CREBBP, ULBP3, FKBP7, NCDN, CD44, CAP2, CNN2, ZNF839, SLC38A10, DNAAF11, MPV17, CACNA1C, ANKS6, RDM1, MCUB, PSMD5, OGT, ACTG1, MARCHF7, MICU1,
RBM4, PLCD4, PIGC, AGAP1, TIMP2, SEPHS2, ANKRA2, BANP, LMO7, GNG11, CFAP20DC, TBKBP1, FBXO24, RAMAC, ABCA7, TOPORS, LCMT2, NIBAN3, BCAR3, MKRN3, RAPGEF1, BAP1, UNC5B, EEF1A1, ACTR1B,
GPATCH3, SHQ1, LSR, RNF181, SCN3B, DESI1, ACADVL, NPRL2, YAE1, PAXIP1, FGFR4, AHNAK, AATF, ATP2A2, YAF2, RAB3IP, MPST, LSM10, CTPS1, ITGA2, ZCCHC12, PANK2, FXYD5, TSPAN31, SH3BP1,
ATP6V1F, HARBI1, SLC51B, ALDH6A1, RIPK4, MAFF, POLR2J3, HS3ST1, SF3B6, FHL3, LYPD6B, SYNC, CEP135, SETDB2, EIF4ENIF1, FBXL19, LHB, ANKRD50, ARL11, B4GALT2, MTERF4, TIMM13, BAG1, DNAJC13, LANCL2,
NME3, ARHGAP19, LARGE1, TIMM8A, STK25, AHR, DFFB, HPRT1, C2, FAU, NKAIN2, CHRNA1, TRIM45, VMA21, URGCP, GPRASP3, C6orf141, BACE1, TNNC2, CDK4, BICDL2, GRAMD1C, MAP4K3, GPX1, AQP8,
TOP6BL, MAX, NRARP, HRCT1, ANXA5, RSPO2, TRMT61B, B4GALT1, MATR3, SESN3, FARP2, ZDHHC18, PITX2, NANP, HEBP2, GLE1, CNRIP1, IFNLR1, ZNF559, NECAP2, PARS2, DEMA1, RTN4IP1, NFATC3, C17orf100,
PKNOX1, ITSN2, DMRTA2, BBOX1, NAGPA, RPS27L, KCNK2, SPARC, NDRG3, TRMT2A, NISCH, HMGB3, TMED9, FDFT1, KCTD8, NIPSNAP2, SMIM10L1, ZC3H12C, RFK, ICAM5, SUPT20H, LRP2BP, APC, NEMP2, MARCOL,
FAM50A, PIP5K1B, STMND1, NDUFS8, RPP30, MAP3K6, PSMD12, DCAF11, LHFPL2, C11orf52, ZNF697, HNRNPA0, EXOC1, PRM3, CITED4, STX2, HARS1, EEIG1, WWC3, SEPTIN5, ZNF346, CCDC167, MTFP1, CTPS2, TMEM107,
DLX3, GINS1, ANKRD9, LIMK1, BMAL2, AMFR, FCRL4, SLC28A3, RMP64, YIF1A, LDHA, FGF12, ZNF449, MICU2, NF1, SCN5A, E2F2, FBXL6, PSMB9, GEMIN6, CSTB, TMEM203, PCDHGA11, PUM2, NDUFA5,
PDK2, TNNI3K, ZDHHC17, SYT1, OLIG1, LCA5L, LPIN1, ZNF418, DNASE1L1, NCOR1, RSL1D1, ZDHHC23, ZBTB40, IDE, MSC, ESR1, N4BP3, ITGA4, LMNTD2, PPFIBP2, PGAP4, ACTN3, PEX16, SC5D, LPCAT2,
TYK2, PRELID3B, NUDT5, VSTM5, MED25, OXSR1, TCTN1, MBD2, SRPRB, FGF8, TRAJ46, WDR19, ATG4B, KARS1, PRDX4, EFCAB7, TFEC, PRIM1, PPIL6, TBC1D31, ZKSCAN3, LYSMD3, TMEM63B, MLH1, GEM,
HES6, DDX3X, CKS2, AGTPBP1, HRK, CPNE8, TRIO, FAF2, ROBO3, SDF2, DOCK6, POLR3K, TACR2, AGR2, TTYH2, LYPD5, SLC25A16, CSPP1, SDC1, XKR9, NUDT18, SOCS2, ZC3H18, REDIC1, MORC4,
KLHL28, IGHJ6, DPY30
